Organism: Homo sapiens
Source: ChEA3 tissue library, retina
Content: genes co-expressed with the factor in samples of this tissue

Co-expressed genes (300):
OR5AS1, OR4C11, NR4A2, H2BW1, TMEM239, DUX4L25, GZMB, TYROBP, OTOR, IGHV3-11, HLA-DRA, MTND1P23, DAO, IGKJ1, OR4G4P, SYCE1L, SLC4A1, CD74, CTD-2062F14.2, NAMPTP2, AL121578.7, OR4K3, WHAMM, RP11-652G5.1, MUC5AC,
ITGAM, GCM1, AC007204.3, DAPP1, SDS, FCGR1A, MCTP2, RP11-452D2.2, NFAM1, SCUBE2, SLC2A3, GPR155, MTND5P29, UOX, C1QC, PON3, C1orf54, DRC7, SLC25A48, NCF1, MTND4P27, NPM1P40, ITPRID1, ZSWIM1, TRIM72,
RP11-12A20.7, MTND2P15, ARHGAP30, RPL23AP66, NR1H4, RP1-130L23.1, MTCYBP11, MTATP8P1, SLC44A3-AS1, AC073072.6, MTND5P12, GAGE1, MTND5P19, RPL21P135, SLC5A7, MTCYBP3, RP11-629F19.1, AIF1, RP11-16E18.1, MTND6P15, SLC28A2, ASB2, HAMP, SLC2A9, MAFF,
KCNE1, SLC5A1, RP11-548K12.2, RP11-461G12.2, HSH2D, RP11-15B24.5, GSDMC, AKAP4, BTNL8, MTND4P23, CD180, IGKV4-1, SGSM1, FOXI2, MTND5P11, SIRPB2, SRRM1P3, LRRC25, IGSF22, AKR1B10P2, FCRL4, FAM227B, GRAP2, AP000705.8, RP11-17M15.2,
UGT3A1, NCKAP1L, PATE3, LECT2, POTEI, RP11-797H7.1, GOLGA2P9, SLC15A1, SLC9B1P3, TCAM1P, MTND3P3, MTND5P7, FPGT-TNNI3K, HNRNPA3P11, CTC-258N23.3, ANKRD44, HSPD1P3, OR7E11P, TRPV6, TIE1, GTF2IP7, KIR2DL1, TRIM31, ADAM2, TPM4P1,
FBXO40, OR7E62P, PLEKHD1, PDZD9, FER1L6, RP11-693N9.2, CDHR3, ACSM3, ADIPOQ, ATP8B4, CDNF, MTCO3P42, SLCO2A1, FAM9A, HNRNPH3P1, OR6C64P, AC093166.3, IGHV5-51, RP11-353N4.5, RERGL, SPATA17, LILRB5, RGSL1, DENND2C, RP11-1109M24.14,
TERB1, MTND1P4, FAM182B, DEFB108A, MTCO3P5, CCL3, GIMAP1, BAGE2, MS4A8, DEFB129, AC115115.4, FCN1, PTCHD1, LPO, LRRC37A11P, MARK2P4, IQCJ, RAB6C-AS1, UGT1A7, MTND1P35, CFHR3, FAM110D, BPIFA3, ADCY4, TRAPPC3L,
SPIB, VNN2, GRID1, PRRG3, VIPR1, MTND3P2, MTND4P33, TRIM51FP, REG1A, GGT5, TNFRSF1B, PARP11, DMBT1L1, RP11-555K2.2, RP11-313I2.7, MMAA, AC140725.7, IPCEF1, IGKV3-11, AXDND1, PIPSL, AC092933.4, PER2, MTND2P24, DAPK2,
MS4A1, IGLV2-11, IGHV3-66, CFAP97D1, PDLIM1P3, MTND3P9, IGHV3-23, AC091493.1, CCDC102B, TNN, MTCO1P1, PRKAR1AP1, AGGF1P1, MTND2P39, DNM1P50, SLC15A5, TMPRSS15, OR7A10, POU2AF1, IGLV2-23, STAB1, RILPL1, BEND2, HSPA7, CCL5,
RP11-208P4.1, CTD-2613O8.1, MTCO3P31, PPP1R11P1, LYPD4, UBTFL11, AC007347.1, OTOG, RP3-499B10.3, TRPC6P1, CA13, MTCO1P9, SLC5A12, CYP3A43, SCGB2B2, CRTAM, MTCYBP12, MINAR2, ZNF345, ACSM1, ACP3, A1CF, MTND5P8, AC027612.6, DOK2,
MAPK13, USP17L15, NLRP12, PIK3C2G, HSD3B1, PTPN7, NKX1-2, FAM124B, IFNG, IGHG3, MC2R, HERC2P8, NHSL2, ANP32D, MTND6P22, S100A7A, SLC36A3, DNASE1L3, MTND2P31, HERC2P5, CARD17P, OR51H1, MTND1P7, RP11-726G23.12, ATP13A5,
RP11-512F24.1, KCNJ6, ANKEF1, OR2T7, MS4A15, LPAR5, ATP5MGL, CYP2A13, G6PC1, GDPGP1, TMEM52B, OR4K8P, USP17L9P, TREM2, C10orf53, COG6, TECTB, ADH4, RP11-154D6.2, SSX2B, CDC27P3, SPDYE22P, SACK1C, SLC2A14, AC009299.4

Transcription factor: NR4A3 (nuclear receptor subfamily 4 group A member 3)
